Organism: Mus musculus
Source: CellMarker 2.0
Tissue: Blood
Condition: Leukemia

Marker genes (1):
- Itgam (integrin alpha M): experiment (PMID 34078881)

Cell type: Monocyte, Blood, Leukemia
Cell Ontology: CL:0000576
Papers: Gata2-L359V impairs primitive and definitive hematopoiesis and blocks cell differentiation in murine chronic myelogenous leukemia model. Cell death & disease 2021 (PMID 34078881)
